GO term: nucleotide binding
Species: Xenopus laevis
Database: Gene Ontology annotations
Description: Binding to a nucleotide, any compound consisting of a nucleoside that is esterified with (ortho)phosphate or an oligophosphate at any hydroxyl group on the ribose or deoxyribose.
Identifier: GO:0000166
Parent terms: is a nucleoside phosphate binding; is a heterocyclic compound binding
Child terms with annotated genes: methyl-CpG binding (5); purine nucleotide binding (1967); cyclic nucleotide binding (6); ribonucleotide binding (1891); flavin adenine dinucleotide binding (62)
Aspect: molecular function
Further genes annotated only to more specific terms: 1369
Evidence codes: IEA electronic annotation; ISS sequence or structural similarity

Genes annotated directly (2):
- chfr.L (checkpoint with forkhead and ring finger domains, E3 ubiquitin protein ligase L homeolog): enables, ISS
- pola1.S (polymerase (DNA directed), alpha 1, catalytic subunit S homeolog): enables, IEA; ISS

Genes annotated directly: enables, IEA (674):
aars2.L, aarsd1.L, abl1.S, abl2.L, abl2.S, acaca.S, acvr1.L, acvr1.S, acvr1b.L, acvr1b.S, acvrl1.L, adss1.L, adss1.S, adss2.L, akt1.L, akt1.S, akt2.S, araf.L, araf.S, atp10a.L, atp10b.L, atp11a.L, atp11a.S, atp11b.L, atp11c.L,
atp11c.S, atp12a.L, atp12a.S, atp13a1.L, atp13a2.L, atp13a4.L, atp13a4.S, atp13a5l.2.L, atp13a5l.3.L, atp13al.L, atp13al.S, atp1a1.L, atp1a1.S, atp1a2.L, atp1a2.S, atp1a3.L, atp1a3.S, atp2a1.S, atp2a2.S, atp2a3.L, atp2a3.S, atp2b1.S, atp2b2.L, atp2b2.S, atp2b3.S,
atp2b4.S, atp2c1.L, atp2c1.S, atp2c2.L, atp2c2.S, atp4a.S, atp7a.L, atp7b.L, atp8a1.L, atp8a1.S, atp8b1.S, atp8b3.L, atp8b4.L, atp8b4.S, atp9b.L, aurka.L, aurkb.L, axl.L, axl.S, blm.L, blm.S, blvra.L, bmpr1a.L, bmpr1a.S, bmpr1b.L,
bmpr1b.S, bmpr2.L, bmpr2.S, braf.L, braf.S, brsk2.L, brsk2.S, btk.L, bub1.L, cad.L, camk1.L, camk1.S, camk1d.S, camk1g.L, camk2b.L, camk2b.S, camk2d.L, camk2d.S, camk2g.L, camk2g.S, camk4.L, camk4.S, camkk1.S, camkk2.L, camkk2.S,
carns1.L, cars1.S, cars2.L, cdc42bpa.L, cdc42bpa.S, cdc42bpb.L, cdc7.L, cdk1.L, cdk1.S, cdk10.L, cdk12.L, cdk12.S, cdk13.L, cdk14.L, cdk14.S, cdk15.L, cdk16.L, cdk16.S, cdk17.L, cdk17.S, cdk18.L, cdk18.S, cdk19.L, cdk19.S, cdk2.L,
cdk20.S, cdk6.L, cdk6.S, cdk8.L, cdk8.S, cdk9.S, cdkl1.L, cdkl1.S, cdkl2.L, cdkl5.L, cdkl5.S, cenpe.L, chek1.L, chek1.S, cilk1.L, cit.L, clk1.L, clk2.L, clk2.S, clk3.L, clk3.S, cps1.L, crcp.S, csk.L, csk.S,
csnk1a1.L, csnk1a1.S, csnk1d.L, csnk1e.L, csnk1e.S, csnk1g1.L, csnk1g1.S, csnk1g2.L, csnk1g3.L, csnk1g3.S, csnk2a1.L, csnk2a1.S, csnk2a2.L, csnk2a2.S, dalrd3.L, dapk1.L, dapk1.S, dapk2.L, dapk3.L, dapk3.S, dars1.L, dars1.S, dars2.L, dclk1.L, dclk1.S,
dclk2.L, dclk2.S, dclk3.L, dhdl.L, dmc1.L, dmpk.L, dmpk.S, dyrk1a.2.L, dyrk1a.L, dyrk1a.S, dyrk2.L, dyrk2.S, dyrk3.L, dyrk3.S, ears2.L, ears2.S, egfr.L, egfr.S, eif2ak1.L, eif2ak2.L, eif2ak3.S, eif2ak4.L, epha2.L, epha2.S, epha3.L,
epha3.S, epha4.L, epha4.S, epha7.L, epha7.S, ephb1.L, ephb1.S, ephb3.L, ephb3.S, ephb4.L, ephb4.S, eprs1.L, eprs1.S, erbb2.L, erbb2.S, erbb4.L, erbb4.S, exosc10.L, fam110d.L, fars2.L, farsa.L, farsa.S, farsb.L, fer.S, fes.L,
fes.S, fgfr1.L, fgfr2.L, fgfr2.S, fgfr3.L, fgfr4.L, fgfr4.S, fgr.L, fgr.S, flt4.L, flt4.S, frk.L, frk.S, fyn.L, fyn.S, gars1.L, gars1.S, gart.L, gfod1.L, gfod1.S, gfod2.L, gmps.L, gmps.S, grk1.L, grk1.S,
grk4.L, grk4.S, grk5.S, grk5l.L, grk5l.S, grk6.L, grk6.S, grk7.L, gsk3a.L, gsk3a.S, gsk3b.L, gsk3b.S, hck.L, hipk1.L, hipk1.S, hipk2.L, hipk3.L, hipk3.S, hunk.S, iars1.L, iars1.S, iars2.L, igf1r.L, ikbke.L, ikbke.S,
impdh1.L, impdh2.L, impdh2.S, insrr.L, insrr.S, irak1.S, irak4.L, itpk1.L, jak1.L, jak1.S, jak2.L, kars1.L, kars1.S, kdr.L, kdr.S, kdrl.L, kif11.L, kif13a.S, kif13b.L, kif13b.S, kif14.L, kif14l.L, kif16b.L, kif17.L, kif18a.L,
kif18b.L, kif18b.S, kif19.S, kif1a.L, kif1a.S, kif1b.L, kif1c.S, kif20a.L, kif20a.S, kif20b.S, kif22.L, kif23.L, kif23.S, kif24.L, kif26a.L, kif26a.S, kif26b.S, kif2a.L, kif2a.S, kif2c.L, kif3a.L, kif3a.S, kif3b.L, kif3b.S, kif3c.L,
kif3c.S, kif5a.L, kif5a.S, kif5b.L, kif5b.S, kif5c.L, kif5c.S, kif7.L, kif9.S, kifc3.L, kifc3.S, kit.L, kit.S, lars1.L, lars2.L, lats1.S, lats2.L, lats2.S, lck.L, lck.S, limk1.L, limk1.S, limk2.L, lmtk2.L, lmtk2.S,
LOC108705066, lrrk2.L, lyn.L, lyn.S, mak.L, map2k1.L, map2k1.S, map2k5.L, map2k6.L, map3k1.L, map3k1.S, map3k10.L, map3k14.L, map3k14.S, map3k15.L, map3k19.L, map3k2.L, map3k22.L, map3k22.S, map3k7.L, map3k7.S, map3k9.L, map3k9.S, map4k4.L, map4k4.S,
map4k5.L, map4k5.S, mapk1.L, mapk1.S, mapk11.L, mapk11.S, mapk12.L, mapk12.L (provisional), mapk12.S, mapk14.S, mapk4.L, mapk4.S, mapk6.S, mapk7.L, mapkapk2.L, mapkapk2.S, mapkapk3.L, mapkapk3.S, mark1.L, mark1.S, mark2.L, mark2.S, mark3.L, mark3.S, mark4.L,
mark4.S, mars1.L, mars1.S, mars2.L, mccc1.S, melk.L, mertk.L, met.L, mink1.L, mink1.S, mknk1.S, mknk2.L, mknk2.S, mok.L, mrpl39.L, mst1r.L, mst1r.S, musk.S, mylk.L, mylk4.L, myo3a.L, nars1.L, nars1.S, nars2.S, nek1.L,
nek1.S, nek10.L, nek3.S, nek4.S, nek5.L, nek6.L, nek6.S, nek7.S, nim1k.L, nim1k.S, nlk.L, nlk.S, nt5e.L, nt5e.S, ntrk1.L, ntrk2.L, ntrk2.S, ntrk3.L, nuak1.L, nuak1.S, nuak2.L, nuak2.S, oxsr1.L, oxsr1.S, pak1.S,
pak2.L, pak2.S, pak3.L, pak3.S, pak4.L, pak4.S, pak5.L, pak5.S, pak6.L, pars2.L, pc.L, pcca.L, pdgfra.L, pdgfra.S, pdgfrb.S, pdik1l.L, pdik1l.S, pdpk1.L, pdpk1.S, phkg1.L, phkg1.S, phkg2.L, pikfyve.L, pim1.L, pim1.S,
pim3.L, pip4k2a.L, pip4k2a.S, pip4k2b.L, pip4k2b.S, pip4k2c.L, pip5k1a.S, pip5k1b.L, pip5k1c.S, pip5kl1.S, pkmyt1.L, pkmyt1.S, pkn1.L, pkn2.L, pkn2.S, pkn3.L, pkn3.S, plk1.L, plk2.L, plk2.S, plk3.L, plk4.L, plk4.S, pnck.L, pold1.L,
pole.L, polr2d.L, prkaa1.L, prkaa2.L, prkaa2.S, prkaca.L, prkaca.S, prkacb.L, prkacb.S, prkca.L, prkca.S, prkcb.L, prkcb.S, prkcd.L, prkcd.S, prkcg.L, prkcg.S, prkch.L, prkci.L, prkci.S, prkcz.L, prkcz.S, prkd1.L, prkd1.S, prkd3.L,
prkg1.L, prkg1.S, prkg2.L, prkx.L, pskh1.S, pskh2.S, ptk2.S, ptk2b.L, ptk2b.S, qars1.L, rad51.L, rad51.S, raf1.S, rars1.S, rars2.S, ret.S, rev3l.L, rev3l.S, rimklb.L, rimklb.S, ripk3.L, ripk3l.2.L, ripk4.L, ripk4.S, rmi1.L,
rock1.L, rock1.S, rock2.L, rock2.S, rps6ka1.L, rps6ka2.S, rps6ka3.L, rps6ka4.L, rps6ka5.L, rps6kb1.L, rps6kb1.S, rrm1.L, sars1.L, sars1.S, sars2.L, sbk1.L, sbk1.S, sbk1l.L, sbk1l.S, sbk1l2.L, sbk1l2.S, sbk2.L, sbk2.S, sbk3.L, sbk3.S,
sgk1.S, sgk2.L, sgk3.L, sgk3.S, sik1.S, sik2.L, sik2.S, sik3.L, sik3.S, snrk.L, snrk.S, src.L, src.S, srms.S, srpk1.S, srpk2l.L, srpk3.S, stard9.L, stk10.L, stk11.L, stk11.S, stk17a.L, stk17a.S, stk24.L, stk24.S,
stk25.S, stk26.L, stk26.S, stk32a.L, stk32a.S, stk32b.L, stk33.L, stk33.S, stk35.L, stk35l.S, stk36.L, stk38.S, stk38l.L, stk38l.S, stk4.L, suclg2.L, syk.L, syk.S, taok2.L, taok2.S, taok3.S, tars1.L, tbk1.L, tec.L, tec.S,
tek.L, tek.S, tesk1.L, tesk1.S, tesk2.L, tesk2.S, tgfbr1.S, tgfbr2.L, tgfbr2.S, tgfbr2l.L, tie1.L, tlk1.L, tlk1.S, tlk2.L, tlk2.S, tnik.L, tnik.S, tnk2.L, tnk2.S, tnk2l.L, tnk2l.S, ttbk1.L, ttbk1.S, ttbk2.L, ttbk2.S,
ttk.S, ttll1.L, tyk2.L, tyro3.L, ulk1.L, ulk1.S, ulk2.L, vars1.S, vars2.L, vrk1.L, vrk1.S, wars1.L, wars1.S, wars2.L, wars2.S, wee1.S, wrn.L, XB5772073.S, XB5953084.L, yars1.L, yars1.S, yes1.L, zap70.L, zap70.S
